# regulation of excitatory postsynaptic membrane potential involved in skeletal muscle contraction

Organism: Rattus norvegicus
Source: Gene Ontology annotations
Aspect: biological process
Evidence codes: ISO sequence orthology

Any process, involved in skeletal muscle contraction, that modulates the establishment or extent of the excitatory postsynaptic potential (EPSP). Excitatory postsynaptic potential (EPSP) is a temporary increase in postsynaptic potential due to the flow of positively charged ions into the postsynaptic cell. The flow of ions that causes an EPSP is an excitatory postsynaptic current (EPSC) and makes it easier for the neuron to fire an action potential.

Genes annotated directly (1):
- Dmpk (DM1 protein kinase): acts upstream of or within, ISO

Identifier: GO:0014853
Synonyms: regulation of excitatory post-synaptic membrane potential involved in skeletal muscle contraction
Parent terms: is a modulation of excitatory postsynaptic potential; part of skeletal muscle contraction; part of regulation of skeletal muscle contraction by neural stimulation via neuromuscular junction
